# gene expression level reduced WBPhenotype:0000134

Organism: Caenorhabditis elegans
Source: WormEnrichr library Phenotypes WormBase 2018
Set type: genes associated with a phenotype

Genes (80):
- 21ur-5298 (ncRNA)
- adt-2 (A disintegrin and metalloproteinase with thrombospondin motifs adt-2;Peptidase M12B domain-containing protein)
- aha-1 (Aryl hydrocarbon receptor nuclear translocator homolog)
- apl-1 (Amyloid-beta-like protein)
- bir-1 (Chromosomal passenger complex protein bir-1)
- C05G5.7 (uncharacterized protein)
- C08F8.10 (ncRNA)
- ced-1 (Cell death abnormality protein 1)
- ceh-1 (Homeobox protein ceh-1)
- ceh-16 (Homeobox protein engrailed-like ceh-16)
- ceh-17 (Homeobox protein ceh-17)
- ceh-38 (Homeobox protein ceh-38;One cut domain family member)
- ceh-39 (Homeobox protein ceh-39)
- cep-1 (Transcription factor cep-1)
- cki-1 (Cyclin-dependent kinase inhibitor 1)
- cki-2 (Cyclin-dependent kinase inhibitor domain-containing protein)
- clec-178 (C-type lectin domain-containing protein)
- daf-11 (Receptor-type guanylate cyclase daf-11;guanylate cyclase)
- daf-12 (Nuclear hormone receptor HR3;Nuclear hormone receptor family member daf-12)
- daf-16 (Forkhead box protein O)
- daf-19 (RFX-like transcription factor daf-19)
- daf-2 (Insulin-like receptor subunit beta;Protein kinase domain-containing protein;receptor protein-tyrosine kinase)
- eaf-1 (Ell-associated factor Eaf)
- efl-1 (E2F/DP family winged-helix DNA-binding domain-containing protein)
- egl-20 (Protein Wnt)
- egl-46 (Transcription factor egl-46)
- egl-8 (1-phosphatidylinositol 4,5-bisphosphate phosphodiesterase;1-phosphatidylinositol 4,5-bisphosphate phosphodiesterase beta egl-8;Phosphoinositide phospholipase C)
- elt-2 (Transcription factor elt-2)
- elt-3 (Transcription factor elt-3)
- F47F6.11 (ncRNA)
- gcn-1 (TOG domain-containing protein)
- glp-4 (Valine--tRNA ligase)
- hbl-1 (C2H2-type domain-containing protein;Hunchback-like protein)
- hif-1 (Hypoxia-inducible factor 1;PAS domain-containing protein)
- hizr-1 (High zinc activated nuclear receptor protein)
- hlh-17 (Helix-loop-helix protein 17)
- hlh-8 (Twist-related protein)
- hrg-2 (GST C-terminal domain-containing protein)
- hsf-1 (Heat shock transcription factor hsf-1)
- iglr-2 (Immunoglobulin domain and leucine-rich repeat-containing protein 2)
- lab-1 (Long arms of the bivalent protein 1)
- lag-1 (Suppressor of hairless protein homolog)
- lbp-5 (Fatty acid-binding protein homolog 5)
- let-7 (ncRNA)
- lex-1 (Tat-binding homolog 7)
- lin-29 (C2H2-type domain-containing protein;Zinc finger transcription factor lin-29)
- lin-41 (Protein lin-41)
- lin-42 (PAS domain-containing protein;Period protein homolog lin-42)
- lpd-2 (LiPid Depleted)
- mab-9 (T-box protein 12)
- mig-15 (Serine/threonine-protein kinase mig-15)
- mir-64 (ncRNA)
- mir-65 (ncRNA)
- nck-1 (NCK (Non-Catalytic region of tyrosine Kinase) adaptor protein family)
- nhr-102 (Nuclear Hormone Receptor family)
- nhr-142 (Nuclear Hormone Receptor family)
- nhr-23 (Nuclear hormone receptor family member nhr-23)
- nhr-25 (Nuclear hormone receptor family member nhr-25)
- nhr-40 (Nuclear hormone receptor family member nhr-40)
- nhr-49 (NR LBD domain-containing protein;Nuclear hormone receptor family member nhr-49)
- nhr-67 (Nuclear hormone receptor family member nhr-67)
- nipi-3 (Protein nipi-3)
- nsy-1 (Mitogen-activated protein kinase kinase kinase nsy-1;mitogen-activated protein kinase kinase kinase)
- paqr-2 (Adiponectin receptor protein)
- pcm-1 (Protein-L-isoaspartate O-methyltransferase)
- pmk-1 (Mitogen-activated protein kinase pmk-1)
- prmt-1 (Protein arginine N-methyltransferase 1)
- ptp-3 (Tyrosine-protein phosphatase Lar-like;protein-tyrosine-phosphatase)
- qid-6
- rpn-10 (26S proteasome non-ATPase regulatory subunit 4)
- sbp-1 (Processed sterol regulatory element binding protein sbp-1)
- sek-1 (Dual specificity mitogen-activated protein kinase kinase sek-1)
- skn-1 (BZIP domain-containing protein;Protein skinhead-1)
- taf-5 (Transcription initiation factor TFIID subunit 5)
- tax-2 (Cyclic nucleotide-binding domain-containing protein)
- tax-4 (Cyclic nucleotide-gated channel)
- tir-1 (ADP-ribosyl cyclase/cyclic ADP-ribose hydrolase;NAD(+) hydrolase tir-1;Sterile alpha and TIR motif-containing protein 1)
- tlf-1 (TATA box-binding protein-like 1)
- vhl-1 (von Hippel-Lindau tumor suppressor homolog)
- zen-4 (Kinesin-like protein)
